Phenotype: placenta junctional zone necrosis
Species: Mus musculus
Database: Mouse Genome Informatics, Mammalian Phenotype annotations of single-gene genotypes
Description: morphological changes resulting from pathological death of placenta junctional zone tissue; usually due to irreversible damage
Identifier: MP:0013248
Synonyms: necrotic placenta junctional zone; necrotic placental junctional zone; placental junctional zone necrosis
Parent terms: is a abnormal placenta junctional zone morphology; is a placenta necrosis

Genes whose perturbation gives this phenotype (1):
- Tex19.1 (testis expressed gene 19.1): Tex19.1<tm1.2Ics>/Tex19.1<tm1.2Ics> PMID:23674551
